# phosphoenolpyruvate carboxykinase (GTP) activity

Organism: Drosophila melanogaster
Source: Gene Ontology annotations
Aspect: molecular function
Evidence codes: IBA biological aspect of ancestor; IEA electronic annotation; ISS sequence or structural similarity

Catalysis of the reaction: GTP + oxaloacetate = GDP + phosphoenolpyruvate + CO2.

Genes annotated directly (2):
- Pepck1 (Phosphoenolpyruvate carboxykinase 1): enables, IEA; ISS; IBA
- Pepck2 (Phosphoenolpyruvate carboxykinase 2): enables, IEA; ISS; IBA

Identifier: GO:0004613
Synonyms: phosphoenolpyruvate carboxylase (GTP)
Parent terms: is a phosphoenolpyruvate carboxykinase activity
